Organism: Bos taurus
Source: Gene Ontology annotations
Aspect: molecular function
Evidence codes: IBA biological aspect of ancestor; IEA electronic annotation; ISS sequence or structural similarity

Genes annotated directly (2):
- SIRT5 (sirtuin 5): enables, IBA; IEA
- SIRT7 (sirtuin 7): enables, ISS; IBA; IEA

GO term: protein-glutaryllysine deglutarylase activity
Catalysis of the reaction: N(6)-glutaryl-L-lysyl-[protein] + NAD+ + H2O = 2''-O-glutaryl-ADP-D-ribose + nicotinamide + L-lysyl-[protein].
Identifier: GO:0061697
Parent terms: is a NAD-dependent protein lysine deacylase activity
